Disease: bleeding disorder, platelet-type, 22
Species: Homo sapiens
Database: GenCC gene-disease validity submissions
Identifier: MONDO:0032765

Genes (1):
- EPHB2 (EPH receptor B2): limited (autosomal recessive, ClinGen) PMID:25370417 PMID:30213874; limited (unknown, Labcorp Genetics (formerly Invitae)) PMID:24828792 PMID:26517685; moderate (autosomal recessive, PanelApp Australia) PMID:25370417 PMID:30213874
